# IL1DL

Organism: Caenorhabditis elegans
Source: Alliance of Genome Resources curated wild-type expression

Inner labial neuron

Genes expressed here (54):
- acc-2 (Acetylcholine-gated chloride channel subunit acc-2): (Nematoda Life Stage, in situ reporter) PMID:33378642
- agr-1 (Agrin): (Nematoda Life Stage, in situ reporter) PMID:17710131
- aqp-6 (Aquaporin): (Nematoda Life Stage, in situ reporter) PMID:17229810
- arrd-4 (Arrestin C-terminal-like domain-containing protein): (Nematoda Life Stage, in situ reporter) PMID:33378642
- ceh-100 (Homeobox domain-containing protein): (L4 larva Ce, expression assay) PMID:32814896
- ceh-18 (Homeobox protein ceh-18;POU domain protein): (L4 larva Ce, in situ reporter) PMID:32814896
- ceh-21 (Homeobox protein ceh-21): (L4 larva Ce, in situ reporter) PMID:32814896
- ceh-30 (Homeobox protein ceh-30): (L4 larva Ce, in situ reporter) PMID:32814896
- ceh-32 (Homeobox protein ceh-32): (L4 larva Ce, expression assay) PMID:32814896
- ceh-38 (Homeobox protein ceh-38;One cut domain family member): (L4 larva Ce, in situ reporter) PMID:32814896
- ceh-39 (Homeobox protein ceh-39): (L4 larva Ce, in situ reporter) PMID:32814896
- ceh-41 (Homeobox domain-containing protein): (L4 larva Ce, in situ reporter) PMID:32814896
- ceh-43 (Homeobox domain-containing protein;Homeobox protein ceh-43): (L4 larva Ce, in situ reporter) PMID:32814896
- ceh-44 (Homeobox protein cut-like ceh-44): (L4 larva Ce, expression assay) PMID:32814896
- ceh-48 (One cut domain family member): (L4 larva Ce, in situ reporter) PMID:32814896
- ceh-58 (Homeobox domain-containing protein): (L4 larva Ce, expression assay) PMID:32814896
- ceh-74 (Homeobox domain-containing protein): (L4 larva Ce, in situ reporter) PMID:32814896
- ceh-82 (Homeobox domain-containing protein): (L4 larva Ce, in situ reporter) PMID:32814896
- ceh-88 (Homeobox domain-containing protein): (L4 larva Ce, in situ reporter) PMID:32814896
- che-2 (WD_REPEATS_REGION domain-containing protein): (Nematoda Life Stage, in situ reporter) PMID:10518500
- daf-1 (Cell surface receptor daf-1): (Nematoda Life Stage, in situ reporter) PMID:10887089
- deg-1 (Degenerin deg-1): (Nematoda Life Stage, in situ reporter) PMID:8994058
- deg-3 (Acetylcholine receptor subunit alpha-type deg-3): (Nematoda Life Stage, in situ reporter) PMID:7718248
- eat-20 (Abnormal pharyngeal pumping eat-20): (Nematoda Life Stage, in situ reporter) PMID:10655217
- eat-4 (Major facilitator superfamily (MFS) profile domain-containing protein;putative vesicular glutamate transporter eat-4): (Nematoda Life Stage, in situ reporter) PMID:36330709; (Nematoda Life Stage, in situ reporter) PMID:33378642; 1 more
- egl-4 (cGMP-dependent protein kinase;cGMP-dependent protein kinase egl-4): (Nematoda Life Stage, in situ reporter) PMID:12495624
- egl-43 (Zinc finger protein egl-43): (Nematoda Life Stage, immunohistochemistry) PMID:10049362
- elp-1 (Echinoderm microtubule-associated protein-like elp-1;HELP domain-containing protein): (Nematoda Life Stage, in situ reporter) PMID:19014691
- exc-7 (RRM domain-containing protein): (newly molted young adult hermaphrodite Ce, expression assay) PMID:32550450
- flp-3 (TPLGTMRF-amide): (Nematoda Life Stage, in situ reporter) PMID:34741504; (Nematoda Life Stage, in situ reporter) PMID:34465863; 3 more
- inx-12 (Innexin-12): (Nematoda Life Stage, in situ reporter) PMID:19621339
- lgc-55 (Ligand-Gated ion Channel): (Nematoda Life Stage, in situ reporter) PMID:19477154
- lin-41 (Protein lin-41): (Nematoda Life Stage, expression assay) PMID:35622497
- lys-1 (Lysozyme-like protein 1): (Nematoda Life Stage, in situ reporter) PMID:12176330
- mapk-15 (Mitogen-activated protein kinase 15): (Nematoda Life Stage, in situ reporter) PMID:28745435
- nfya-1 (Nuclear transcription factor Y subunit nfya-1): (larva Ce, in situ reporter) PMID:36330709; (adult Ce, in situ reporter) PMID:36330709
- nfyb-1 (Nuclear transcription factor Y subunit nfyb-1): (Nematoda Life Stage, in situ reporter) PMID:36330709
- nlp-11 (Neuropeptide-like peptide 11): (Nematoda Life Stage, in situ reporter) PMID:11717458
- nlp-6 (Neuropeptide-Like Protein): (Nematoda Life Stage, in situ reporter) PMID:11717458
- nmgp-1 (Neuronal Membrane GlycoProtein): (adult hermaphrodite Ce, in situ reporter) PMID:34816431
- osm-6 (Intraflagellar transport protein 52 C-terminal domain-containing protein): (Nematoda Life Stage, in situ reporter) PMID:9475731
- pnc-1 (nicotinamidase): (Nematoda Life Stage, in situ reporter) PMID:24753121
- ref-2 (Zinc finger transcription factor ref-2): (adult Ce, in situ reporter) PMID:28972122; (larva Ce, in situ reporter) PMID:28972122
- sox-2 (HMG box domain-containing protein;Transcription factor sox-2): (Nematoda Life Stage, RNA in situ) PMID:26153233; (Nematoda Life Stage, in situ reporter) PMID:26341465
- srab-12 (Serpentine Receptor, class AB (class A-like)): (Nematoda Life Stage, in situ reporter) PMID:15618405
- tcl-2 (T-cell defective protein 2): (Nematoda Life Stage, in situ reporter) PMID:12679102
- top-1 (DNA topoisomerase 1): (Nematoda Life Stage, in situ reporter) PMID:22452997
- trp-4 (Ion transport domain-containing protein): (Nematoda Life Stage, in situ reporter) PMID:33378642
- trpa-1 (Ion transport domain-containing protein;Transient receptor potential cation channel subfamily A member 1 homolog): (Nematoda Life Stage, in situ reporter) PMID:17450139
- ttll-11 (Tubulin polyglutamylase ttll-11): (Nematoda Life Stage, in situ reporter) PMID:29129530
- unc-7 (Innexin;Innexin unc-7): (Nematoda Life Stage, in situ reporter) PMID:19621339
- unc-8 (Degenerin unc-8): (Nematoda Life Stage, in situ reporter) PMID:36330709
- unc-9 (Innexin;Innexin unc-9): (Nematoda Life Stage, in situ reporter) PMID:19621339
- zfh-2 (Zinc Finger and Homeobox;Zinc finger homeobox protein 4;Zinc finger protein): (L4 larva Ce, expression assay) PMID:32814896

Identifier: WBbt:0004738
Parent terms: is a IL1 neuron; is a head neuron; part of IL sensillum dorsal left; part of anterior ganglion (post)
